rRNA base methylation
Caenorhabditis elegans, Gene Ontology annotations

The addition of a methyl group to an atom in the nucleoside base portion of a nucleotide residue in an rRNA molecule.

Identifier: GO:0070475
Parent terms: is a rRNA methylation
Child terms with annotated genes: rRNA (guanine-N7)-methylation (1)
Aspect: biological process
Evidence codes: IBA biological aspect of ancestor; IDA direct assay; IEA electronic annotation

Genes annotated directly (4):
- emg-1 (Ribosomal RNA small subunit methyltransferase nep-1): involved in, IEA; IBA
- metl-5 (rRNA N(6)-adenosine-methyltransferase metl-5): involved in, IDA PMID:32494643
- nsun-1 (26S rRNA (cytosine-C(5))-methyltransferase nsun-1): involved in, IBA
- nsun-5 (26S rRNA (cytosine-C(5))-methyltransferase nsun-5): involved in, IDA PMID:25635753; IBA

Further genes annotated to more specific terms (1):
- C27F2.4 (Methyltransferase BUD23)
